SEN2 (Saccharomyces cerevisiae): relations recorded in curated interaction databases

SEN2 interacts with CCR4 (BioGRID) [PMID 29158339]; CCT2 (IntAct/BioGRID) [PMID 11805837]; LSM1 (BioGRID) [PMID 23222640]; PEX7 (IntAct/BioGRID) [PMID 11805837]; SLF1 (BioGRID) [PMID 22271760].